nuclear pore nuclear basket
Homo sapiens, Gene Ontology annotations

A filamentous, cage-like assembly on the nuclear face of the nuclear pore complex (NPC). In S. cerevisiae, Mlp1p and Mlp2p are two major components of the NPC nuclear basket. In vertebrates, Tpr is a major component.

Identifier: GO:0044615
Parent terms: is a nuclear protein-containing complex; part of nuclear pore
Aspect: cellular component
Evidence codes: IBA biological aspect of ancestor; IDA direct assay; IEA electronic annotation

Genes annotated directly (13):
- CETN2 (centrin 2): part of, IDA PMID:23591820
- CETN3 (centrin 3): part of, IDA PMID:23591820
- ENY2 (ENY2 transcription and export complex 2 subunit): part of, IDA PMID:23591820
- MAD1L1 (mitotic arrest deficient 1 like 1): part of, IDA (existence overlaps interphase) PMID:18981471
- MAD2L1 (mitotic arrest deficient 2 like 1): part of, IDA (existence overlaps interphase) PMID:18981471
- MCM3AP (minichromosome maintenance complex component 3 associated protein): part of, IDA PMID:23591820
- NUP153 (nucleoporin 153): part of, IDA PMID:11839768
- NUP35 (nucleoporin 35): part of, IBA
- NUP98 (nucleoporin 98 and 96 precursor): part of, IDA PMID:11839768; IEA
- PCID2 (PCI domain containing 2): part of, IDA PMID:23591820
- RANBP2 (RAN binding protein 2): part of, IDA PMID:11839768
- TPR (translocated promoter region, nuclear basket protein): part of, IDA PMID:11839768; IDA PMID:15229283; IDA (existence overlaps interphase) PMID:18981471; IDA PMID:9024684; 1 more
- ZC3HC1 (zinc finger C3HC-type containing 1): part of, IDA PMID:34440706
